# postsynaptic septin cytoskeleton

Organism: Mus musculus
Source: Gene Ontology annotations
Aspect: cellular component
Evidence codes: ISO sequence orthology

The portion of the septin cytoskeleton contained within the postsynapse.

Genes annotated directly (1):
- Septin7 (septin 7): is active in, ISO

Identifier: GO:0150050
Parent terms: is a septin cytoskeleton; is a postsynaptic cytoskeleton
